Li-Fraumeni syndrome 1
Homo sapiens, Rat Genome Database disease ontology annotations

A Li-Fraumeni syndrome that has material basis in heterozygous mutation in the TP53 gene on chromosome 17p13.1.

Identifier: DOID:0111503
Synonyms: LFS1
Parent terms: is a Li-Fraumeni syndrome
Evidence codes: IAGP association of genotype and phenotype; ISS sequence or structural similarity

Genes annotated directly (4):
- SUPT16H (SPT16 homolog, facilitates chromatin remodeling subunit): IAGP from ClinVar PMID:25741868
- THUMPD1 (THUMP domain 1 NAT10 acetyltransferase adaptor): IAGP from OMIM
- CHEK2 (checkpoint kinase 2): IAGP from ClinVar PMID:10617473
- TP53 (tumor protein p53): IAGP from ClinVar; IAGP from OMIM; IAGP from ClinVar PMID:10206274; 67 more
